Organism: Homo sapiens
Source: miEAA, miRWalk GO mature

microRNAs (12):
hsa-miR-10a-5p, hsa-miR-1301-3p, hsa-miR-141-3p, hsa-miR-148b-3p, hsa-miR-21-5p, hsa-miR-24-3p, hsa-miR-29a-3p, hsa-miR-335-5p, hsa-miR-375-3p, hsa-miR-633, hsa-miR-744-5p, hsa-miR-93-5p

microRNA set: GO0060364 frontal suture morphogenesis
